Organism: Mus musculus
Source: miEAA, GO Annotations indirect mature

microRNAs (17):
mmu-let-7b-5p mmu-miR-146a-5p mmu-miR-146b-5p mmu-miR-149-5p mmu-miR-1894-3p mmu-miR-200a-3p mmu-miR-23a-3p mmu-miR-23b-3p mmu-miR-24-3p mmu-miR-3082-5p mmu-miR-329-3p mmu-miR-362-3p mmu-miR-466f-3p mmu-miR-466i-3p mmu-miR-466l-3p mmu-miR-5122 mmu-miR-700-3p

microRNA set: vestibulocochlear nerve structural organization (GO:0021649)
